Disease: primary open angle glaucoma
Species: Saccharomyces cerevisiae S288C
Database: Alliance of Genome Resources disease annotations
Description: An open-angle glaucoma that is characterized by the absence of any apparent obstruction of aqueous outflow through the trabecular meshwork with gonioscopy, but often with elevated intraocular pressure.
Identifier: DOID:1070
Synonyms: chronic simple glaucoma; POAG
Parent terms: is a open-angle glaucoma
Evidence codes: IEA electronic annotation

Associated genes (6):
- GLN1 (glutamate--ammonia ligase): marker via orthology, IEA based on GLUL (Hsa)
- GTT2 (glutathione transferase GTT2): implicated via orthology, IEA based on GSTT1 (Hsa)
- MGM1 (dynamin-related GTPase MGM1): implicated via orthology, IEA based on OPA1 (Hsa)
- OGG1 (8-oxoguanine glycosylase OGG1): implicated via orthology, IEA based on OGG1 (Hsa)
- SOD2 (superoxide dismutase SOD2): implicated via orthology, IEA based on SOD2 (Hsa)
- UTP21 (rRNA-processing protein UTP21): implicated via orthology, IEA based on WDR36 (Hsa)
